Body mass index procedure
Homo sapiens, DisGeNET, all sources

UMLS: C0005893
Class: Diagnostic Procedure

Score 0.1 to 0.3 (88):
ADCY3, ADCY9, ALDH2, ATP2A1, BDNF, CAST, CCK, CD19, COMT, DGKG, DNMT3A, ETV5, GCKR, GIPR, HIP1, ITIH4, KCNQ1, MC4R, MFAP3, NTRK2, PEPD, PPARG, PRKD1, MAP2K5, SREBF2,
SYN2, TAF11, TFAP2B, TUFM, DNAH11, NRXN3, AKAP6, MDC1, CERT1, FAM13A, TOMM40, STON1, NUDT3, COBLL1, NT5C2, EFR3B, ZC3H4, SULF1, ANKS1A, FLRT1, MTCH2, SH2B1, KCNH5, MACROD1, TNNI3K,
QPCTL, BLTP3A, CDKAL1, PDGFC, CTNNBL1, SLC39A8, STK33, AHNAK, FTO, RABEP2, CCDC92, OR5V1, OR12D3, ROPN1L, AKAP19, ZNF512, RSPO3, SEC16B, OSBPL11, LRGUK, LINGO2, FREM1, MTIF3, CADM2, COL24A1,
COL6A5, STON1-GTF2A1L, LINC01122, EIF2AK4, BDNF-AS, MIR9-2HG, FPGT-TNNI3K, RPS10-NUDT3, LINC02240, LYPLAL1-AS1, PAUPAR, LINC01739, CRYZL2P-SEC16B
